# MBNL2 (muscleblind like splicing regulator 2)

Organism: Homo sapiens
Source: ChEA3 tissue library, hematopoietic
Content: genes co-expressed with the factor in samples of this tissue

Co-expressed genes (300):
OR7D4, RP11-753E22.3, RPL23AP10, RPS4XP1, C2orf69P4, DYNLT2, WFDC9, RPL31P63, AC017079.3, KRT36, ACTR6P1, ALG3P1, MTND1P20, CRYGA, GFRA4, CTC-436P18.5, RPA2P3, FXNP2, RANP2, SETD3, FAM3D, RPL35AP26, RP11-767L7.1, LRRC53, FRG2HP,
OR7E83P, HNRNPH1P3, RASL10A, RP11-216F5.1, GAB4, MEOX1, AC138623.1, AC005094.2, FANCL, PHETA1, CAMKMT, ANO9, ORMDL2, WDR13, CBX5P1, PTGER3, AC004129.9, HDAC7, VN1R84P, RIC1, GAPDHP42, CLUHP8, AGGF1P9, RP11-162P23.2, TRPT1,
PANK1, MACIR, HLA-J, OSGEP, FTH1P22, CD79B, ACSM3, NTN1, RTL3, AKR1C1, CST8, HBP1, CPLANE2, PRKAR1AP1, TRAPPC5, TTC9B, TDRKH, ATP5F1AP8, TAL1, RP11-360D2.2, SARNP, PCDHB13, GPR143, TAAR5, IMPG2,
LRTM2, OR51I1, AP1B1P1, VSIG10, TCP1, ATP6V1E1P1, TBCAP2, ZNF197, CFAP46, PKD2, RAB4B, TMPRSS3, TSNARE1, KCNA10, RP11-147L13.7, RBM26, H4C15, OR4C13, C6orf52, RPS15AP16, AC104131.1, KIF13A, RPS6P25, VPS51, AC114737.3,
UGDH, RP11-575C1.1, EIF2S2, SLC25A43, C17orf75, MPP7, ZNF613, UTP14C, OR4C9P, FBF1, SCEL, CEP85L, PGAM1P5, TMEM140, ZNF34, HERC2P9, BEX2, FCHO2, FAM184B, VILL, MRPL44, CAB39, HCN1, ACER3, LIPT2,
FBXO27, CCDC163, PCF11, TRAK2, AC002069.5, ZNF329, RP11-322L17.1, MRPS21, BACE1, LMBRD1, PGM2L1, CCT8, ETNK1, AC240274.1, PHTF2, RBPJP6, ZNF80, GRAPL, PSMC5, AKAP12, TDH, CDC27P3, AC024082.4, BCRP2, AC008753.3,
GARIN2, PROSER1, HSD3B2, PLPPR5, ARID5A, RP11-526D8.11, PLPP5, TOP2B, PRSS40A, DDX25, RP11-651P23.2, VSIG1, RPL23AP89, SKOR2, EDEM1, RPSAP55, BBX, LONRF2, PABPC1P1, TMED4, AK7, CDC27, RP11-182I10.2, NEK5, PRPF3,
QPCTL, SORCS3, RP11-749H20.3, ADRA1A, GABPB1, AARS1, IFTAP, NPR3, ZNF736P1Y, ZNF714, CTC-575D19.1, FER1L4, GALNT17, PSMC1P8, CDC73, UBE2J1, MAPK13, RPL7P25, DNAH10OS, AP000357.4, RPL21P109, SPATA21, PLPPR4, RNFT2, DCAF5,
NOTUM, TMEM63C, TSLIG3A, BUD13P1, ZNF271P, RP11-449H3.3, RPL21P122, SLC67A2, RP11-5G18.2, ZNF454, RNF111, RP1-223H12.5, BMS1P16, FAM180B, RSPH10B, TRA2A, AC016727.3, ZNF366, CCR10, AC083822.2, QTGAL, BMS1P19, ANKRD13B, RP11-17M15.2, RSPH10B2,
ERFE, LPCAT4, BPNT1, RP11-466G12.2, CTD-2090I13.3, SLC7A10, TPRG1L, PNMA8A, IFIH1, GOLGA6L10, ADCK2, UHRF2P1, CTBP2P7, ANKH, EPG5, FMO1, C4BPA, CTC-448F2.3, SLC5A1, FBXO7, FAM216B, FMO9P, LAGE3P1, RP11-67P15.1, NPY,
IQCF3, H4C16, HAP1, GULP1, ATCAY, RP11-405A12.1, ADAMTS20, PDLIM1P4, RPS27P5, DARS1, XAGE5, RP1-273G13.1, DZANK1, ADAMTS7P4, CPT2, BCRP3, GRK7, BOLA2, LRP6, ANK1, SLC2A1, RGPD3, RP11-643G16.4, RGPD6, GGA3,
TCEANC, RP11-333E13.2, WNK4, ARHGDIG, MPPED2, ABCA1, RAG1, PCDHB16, SKA1, RP11-552F3.12, NDUFV2, TBC1D23, RP3-455J7.3, DHRS2, ARL14EP, RAP1GAP, LAMTOR5, IGBP1P3, MARCHF6, GABRB1, GADD45A, MOCOS, CRISPLD1, ZNF415P1, GTF2IP11
